chains
Homo sapiens, Harmonizome dataset GeneRIF Biological Term Annotations

Set type: biological term
Association: gene-biological term associations from literature-supported statements describing functions of genes
Measurement: association by literature curation

Genes (311):
PRKN HEXB HSPA4 VEGFA MBL2 ADRM1 COL6A6 DNAJC2 HLA-DRA UBB CALCA EXT2 COL4A4 TRB IL2RA INS UBC RACK1 FGG RNF4 CSF2RB COQ2 LAMB1 BARD1 CD3G
COL6A1 RIPK1 BIN1 EGFR AR RBCK1 ITPR1 SLC11A2 COL4A6 CLTA RAG2 LGALS3 TRAF2 CAST TRIM32 PLG HPRT1 IL22 CYP27A1 ADAMTS5 B3GALT5 IGKC ITCH IGK MTOR
AMBRA1 ITGB1 CD79A AMD1 STUB1 RAB21 SFTPD FGB CRYAB COL4A3 DCN TRA HBA2 H2AC20 UBE2V1 CD3E APOE TTR MVK MEP1B IGLV@ TMPRSS15 COL1A2 LPCAT3 TNF
USP2 LAMB3 STT3B HLA-C ATXN3 DMBT1 TMED10 PPARG TFPI LAMA3 SUMO3 LILRB2 USP15 MYL2 HBB B2M DNAJC19 FGF2 CASP10 CD44 USP4 LAMC1 F3 UBE2V2 TLR4
DGKE USP25 BRCA1 RIGI CHST11 UCHL5 CEP43 BIRC2 IL22RA1 SUMO2 MAP1A HPSE HAS2 HLA-DMB CASP3 LACRT GCK UIMC1 ITGA5 ERBB2 S100A10 PTGS2 FGA PDPN ROCK1
UBR5 COL6A2 FECH HLA-A CHRM3 PDIA2 PTX3 HSP90AA1 PDCD6IP NBR1 TAB1 IL5RA C1QB ERBB3 UBE2S CNR2 C1QA FCER1A FCER1G BRAT1 HAS3 GNA11 GTF2F1 LAMA1 UCHL1
GPC1 PDGFB SELENOS COL6A5 XAGE1B SPN NFKB1 MYH7 COL4A1 IKBKG DNASE1 KIR3DL2 MGAT5 ESR1 PTPN7 USP10 IL2RG COL10A1 CYLD LEF1 HLA-DPB1 LAMC2 UBE2N RNF8 POLH
MAP1B PRKCE HLA-DQA1 AMFR LMX1B ITGA3 AGFG1 FCGR1A F9 RAG1 COL4A5 MMP2 IFNB1 DNMT3B COL6A4P1 FUT6 TNFAIP6 TBK1 CCND2 IGL ANXA6 WT1 LAMA5 SDCBP ANXA2
P3H2 MMP9 IRF3 LMAN1 TNFAIP3 RNF168 CXCL12 MGAT4A CD3D VCP H2AC18 SDC1 TRIM14 SDC4 TAB3 CD247 APOH POLI MAP3K7 CHSY1 HLA-DMA CD14 DYNC1LI1 SENP6 CFLAR
PLTP APP SNCA HBG2 FAS COL1A1 H2AX E2F1 AHSP MYLK EGR1 TRPV6 F11 IFNGR1 ITGAV BIRC3 TAB2 GLRA1 CLTC LAMC3 LUM CAV1 USP7 CLTB PEBP1
B3GNT2 IL2RB NEWENTRY GABBR1 IFNGR2 ITGAL HBA1 PECAM1 ZNF593 PRMT1 USP5 UBXN1 HLA-DQB1 SLC2A1 LY96 CFTR CANX IL3 IL2 VCAN LAMA4 IGHG3 RNF31 BCS1L HSPG2
AMBP PRLR INSR LRP1 AURKB UBD CA2 IL18R1 CASP8 TRAF3 IGHG1 CSK IGH XBP1 B3GNT8 F10 HLA-B FGF18 C1QC BGN COL6A4P2 CALR NCAM1 TRAF6 WNT3A
TRIM6 OS9 ATRIP HAS1 DYNC1LI2 COL4A2 UBE2G2 DERL1 ITGA2 LALBA IGHM
